GO term: nuclear export signal receptor activity
Species: Dictyostelium discoideum
Database: Gene Ontology annotations
Description: Combining with a nuclear export signal (NES) on a cargo to be transported, to mediate transport of a the cargo through the nuclear pore, from the nuclear lumen to the cytoplasm. The cargo can be either a RNA or a protein.
Identifier: GO:0005049
Synonyms: NES receptor
Parent terms: is a nucleocytoplasmic carrier activity
Aspect: molecular function
Evidence codes: IBA biological aspect of ancestor; IEA electronic annotation; ISS sequence or structural similarity

Genes annotated directly (5):
- xpo1 (chromosome region maintenance protein 1): enables, IEA; IBA
- xpo6 (exportin 6): enables, IEA
- xpo5 (armadillo-like helical domain-containing protein): enables, IEA; IBA
- xpo4 (exportin 4): enables, IEA; IBA
- xpo7 (RAN binding protein 16): enables, IEA; ISS; IBA

Genes annotated directly: enables, IBA (4):
- DDB_G0291838 (hypothetical protein)
- DDB_G0283745 (armadillo-like helical domain-containing protein)
- ipo13A (importin 13)
- ipo13B (importin 13)
